Dasyurus albopunctatus: curated Gene Ontology annotations
Source: UniProt-GOA
Evidence codes: ISS sequence or structural similarity

mitochondrial inner membrane (cellular component, GO:0005743)
- MT-CYB (Cytochrome b): located in, ISS
